Gene list: primary neural tube formation
Species: Homo sapiens
Database: Harmonizome dataset GO Biological Process Annotations 2025
Link: http://amigo.geneontology.org/amigo/term/GO:0014020
Set type: biological process
Association: gene-biological process associations from curated gene annotations
Measurement: association by literature curation

Genes (29):
TGFB1 PHACTR4 LMO4 MTHFD1 TGFB2 PLXNB2 TSC2 GRHL3 MTHFR VANGL2 PAX2 LRP2 MTHFD1L PRICKLE1 DVL2 COBL BCL10 IFT122 STIL SEMA4C VASP DEAF1 FUZ BBS4 DLC1
SCRIB GRHL2 SKI CELSR1
